GO term: skeletal system development
Species: Gallus gallus
Database: Gene Ontology annotations
Description: The process whose specific outcome is the progression of the skeleton over time, from its formation to the mature structure. The skeleton is the bony framework of the body in vertebrates (endoskeleton) or the hard outer envelope of insects (exoskeleton or dermoskeleton).
Identifier: GO:0001501
Synonyms: skeletal development
Parent terms: is a system development; is a animal gross anatomical part developmental process
Child terms with annotated genes: skeletal system morphogenesis (71); embryonic skeletal system development (42); cartilage development (58); bone development (60)
Aspect: biological process
Evidence codes: IBA biological aspect of ancestor; IEA electronic annotation; IMP mutant phenotype; ISS sequence or structural similarity

Genes annotated directly (4):
- BMPR1B (bone morphogenetic protein receptor type 1B): involved in, IMP PMID:14523231
- COL1A2 (collagen type I alpha 2 chain): involved in, IBA; IEA
- PKDCCA (protein kinase domain containing, cytoplasmic A): involved in, IBA; IEA
- TBX3 (T-box transcription factor 3): involved in, IEA; ISS

Genes annotated directly: involved in, IBA (18):
A0A8V0Z636, ACAN, BCAN, COL18A1, COL27A1, EMID1, HAPLN1, HAPLN2, HAPLN4, LOC693258, MMP16, NCAN, NOG, NOG2, PAX1, PKDCCB, PTHLH, VCAN

Genes annotated directly: involved in, IEA (10):
COL1A1, IHH, ZIC3, CHD7, FGFR2, SOX9, NKX3-2, FBN1, BMP7, SH3PXD2B

Further genes annotated to more specific terms (131):
A0A8V0ZS95 A0A8V0ZYL9 ADAMTS12 ALX1 ANKRD11 ANXA2 ATF2 ATG9A BGLAP BGLAPL BMP2 BMP4 BMP6 BMPR1A BMPR2 CCN3 CDH2 CDH7 CER1 COL28A1 COL3A1 COL5A1 CTAGE1 CTDSPL2 CTNNB1
CYP26B1 DDR2 DDRGK1 DEAF1 DLX2 DLX5 DLX6 DSCAML1 EPYC EXFABP FBLN5 FBN2 FGF4 FGF8 FOXP1 FREM1 GATA3 GDF5 HAND2 HHIP HOXA1 HOXA11 HOXA3 HOXA4 HOXA9
HOXB3 HOXB4 HOXB9 HOXC11 HOXC9 HOXD11 HOXD3 HOXD4 HOXD9 HYAL1 HYAL2 HYAL3 IGF1 INPPL1A IRX5 LAMA5 LEPR LHX1 LRP5 LRRC17 MAPK11 MBTPS2 MMP13 MTHFD1L MUSTN1
MYOC NFATC2 NFIA NFIB NIPBL NIPBLZ NPPC NPR2 OGN OPTC OSR1 OSTN P2RX5 P3H1 PCSK5 PDGFRA PHOSPHO1 PKD1 PLS3 PTN PTPRC RAB23 RAB33B RANBP3L RB1
RFLNA RFLNB RPL13 RUNX1 RUNX2 RUNX3 SBDS SDC3 SEMA4D SFRP4 SHH SLC26A2 SNORC SNX19 SOX11 STC1 SULF1 SULF2 TF TGFB2 TGM2 TRIP11 TRPV4 TSKU TWIST1
WDR60 WISP1 WNT11 WNT5B WNT9A ZBTB32
